# stem cell population maintenance (GO:0019827)

Organism: Rattus norvegicus
Source: miEAA, GO Annotations indirect mature

microRNAs (7):
rno-miR-146a-5p, rno-miR-124-3p, rno-miR-214-3p, rno-miR-98-5p, rno-miR-17-5p, rno-miR-135a-5p, rno-miR-146b-5p
